# glycine biosynthetic process

Organism: Schizosaccharomyces pombe
Source: Gene Ontology annotations
Aspect: biological process
Evidence codes: IBA biological aspect of ancestor; IEA electronic annotation

The chemical reactions and pathways resulting in the formation of glycine, aminoethanoic acid.

Genes annotated directly (3):
- gly1 (threonine aldolase Gly1): involved in, IBA
- shm1 (serine hydroxymethyltransferase): involved in, IEA; IBA
- shm2 (serine hydroxymethyltransferase Shm2): involved in, IEA; IBA

Identifier: GO:0006545
Synonyms: glycine anabolism; glycine biosynthesis; glycine formation; glycine synthesis
Parent terms: is a glycine metabolic process; is a serine family amino acid biosynthetic process; is a proteinogenic amino acid biosynthetic process
